Organism: Drosophila melanogaster
Source: FlyBase phenotype annotations (phenotypic class, or the anatomical structure affected)

Genes whose perturbation gives this phenotype (3):
- Trpm (Transient receptor potential cation channel, subfamily M): Trpm<1> PMID:20463899
- Kr (Kruppel): Kr<19> PMID:2565277; Kr<25> PMID:2565277
- mbc (myoblast city): mbc<C1> PMID:16169193

Phenotype: embryonic/larval anterior Malpighian tubule
Malpighian tubule attached to the right hand side of the alimentary canal and lying in an anterior orientation (Wessing and Eichelberg, 1978).
Identifier: FBbt:00001898
Synonyms: larval anterior Malpighian tubule
Parent terms: is a embryonic/larval Malpighian tubule; is a anterior Malpighian tubule; is a posterior ectoderm derivative
